Organism: Homo sapiens
Source: miEAA, NPInter mature

microRNAs (18):
hsa-miR-106b-3p hsa-miR-136-3p hsa-miR-139-3p hsa-miR-219a-5p hsa-miR-299-3p hsa-miR-29b-2-5p hsa-miR-3138 hsa-miR-3163 hsa-miR-335-3p hsa-miR-4282 hsa-miR-501-3p hsa-miR-509-3p hsa-miR-513a-3p hsa-miR-548c-3p hsa-miR-548d-3p hsa-miR-552-3p hsa-miR-573 hsa-miR-629-3p

microRNA set: SSB
